negative regulation of wound healing, spreading of epidermal cells
Canis lupus familiaris, Gene Ontology annotations

Any process that stops, prevents or reduces the frequency, rate or extent of wound healing, spreading of epidermal cells.

Identifier: GO:1903690
Synonyms: down regulation of wound healing, spreading of epidermal cells; down-regulation of wound healing, spreading of epidermal cells; downregulation of wound healing, spreading of epidermal cells
Parent terms: is a negative regulation of cell migration; is a negative regulation of wound healing; is a regulation of wound healing, spreading of epidermal cells
Regulates: negatively regulates wound healing, spreading of epidermal cells
Aspect: biological process
Evidence codes: IEA electronic annotation

Genes annotated directly (2):
- PHLDB2 (pleckstrin homology like domain family B member 2): involved in, IEA
- PTEN (phosphatase and tensin homolog): involved in, IEA
